# GTF2IRD2 (GTF2I repeat domain containing 2)

Organism: Homo sapiens
Source: ChEA3 tissue library, breast
Content: genes co-expressed with the factor in samples of this tissue

Co-expressed genes (300):
DAPK2, CA5A, CHST12, RPS6KA5, ZNF383, ZNF793, SLC35E3, GABPB2, MORN3, ZNF506, MPV17L, SLC25A16, PLCXD1, GPR82, WDR31, C5AR2, C2orf81, ZNF891, HAP1, CYB5R5, TMEM266, SCAI, CROCCP3, RP11-111M22.2, CFLAR,
ZNF154, HEMK1, HINFP, MTO1, NANOG, MCF2L2, ZNF554, ZNF674, LRRC57, ZBTB25, SAG, NMNAT1, CCDC30, WTIP, TRMT9B, RP11-307A17.2, ZNF785, RILPL1, MPLKIP, RILPL2, MAPKAPK5, ACOT11, CSPG4P12, PPP5D1P, C2orf92,
SCAND2P, KLRD1, NPFFR1, YIPF4, ZNF500, ZNF713, CYP3A5, ZNF766, ZNF665, ATP1A4, EFCAB11, DACT3, TSLIG3C, ZNF556, PAAF1, ZNF829, ORAI2, INTU, PKD1L2, CRYBB2P1, XPNPEP3, CACNB4, RAD51D, ZNF850, SLC4A5,
RASEF, AP4S1, ATXN3, ADAMTSL3, SLFN12L, CFAP92, ZNF396, CHST6, IDO2, TCF23, NPHP1, MSH5, ZNF667, ZNF844, DNAL1, ASB3, HYKK, ZNF445, TCEANC2, RP11-169L17.3, ACBD7, ZNF283, RP11-455G16.1, SLC14A2, SPACA6,
RNF125, AGBL4, CNR2, ZNF321P, GALR1, GATD1, NOS1, ZNF605, CATSPERG, SEC14L6, DRAXIN, SH2D3A, OLA1P3, METTL2B, ZNF716, SLC26A8, TOGARAM2, SNX29P2, DNAAF1, GPALPP1, MTRFR, KIR3DX1, NOPCHAP1, LAIR1, TSPAN10,
CCDC125, AC156455.2, TMEM192, NPIPB4, CFAP221, UQCRHL, PROSER3, ZNF562, SPRYD4, ZNF440, ODF2L, ZFP14, ZNF70, IZUMO1, RP11-586D19.1, RP11-10O17.1, RSPH3, SFI1, LYRM7, FBXL18, ZNF347, ZNF8, HELB, ZNF774, SULT1B1,
PEAK1, GTF2IP7, C15orf40, OPA3, ZKSCAN3, TMEM236, RPAP2, HIF3A, ZNF483, CCL16, KCTD19, ABHD18, MIPOL1, INO80C, CDKL5, AGO3, ASTN2, CHRNA7, ABHD1, TVP23C, CYP17A1, CCR4, ATP6AP1L, SLC25A34, C4orf36,
DMAC2L, KPNA5, TMEM116, PGPEP1, THAP6, CNKSR3, PCDHGA6, RP5-1000K24.2, CLNK, SLC52A1, NIBAN3, CTD-2521M24.4, RP11-124D2.7, DHODH, KIF6, TCAF2, DCDC1, DPY19L2P2, CATSPER2, C2CD3, GEMIN6, STMND1, CRPPA, ZNF385C, ASB18,
RP11-308D16.2, SLC27A5, KCNG4, PNLIPRP1, TMEM212, DDX25, BNIP3P28, FRK, PSPN, ZDHHC24, TCTN1, VSIG1, ASPA, SLC7A14, FGF13, IGHVII-30-43, TBC1D8B, RP11-192H23.4, AP006285.1, AP006285.2, INPP5B, PCDHA4, CASP16P, ALG11, AC016712.1,
WDPCP, ARSG, TMEM67, LRIG2, LRMDA, LRRC36, TRIM56, WHAMM, LINC02210, METTL21A, ZNF471, FAM227A, OR7D2, RP11-2I17.1, FBXO48, TRIM73, ZBTB8A, BCL2L14, BLOC1S6, HLA-DQA1, ACSF3, EP400P1, IGHVII-20-3, NUBPL, FAM153B,
ADGRD2, AC111200.2, SPEF2, ZNF546, RP11-231P20.2, FTO, CA5B, MRPS17P1, MORC4, NSRP1, SCN3B, ZNF519, AICDA, ZBTB8B, RP11-15G8.1, CCDC122, ZNF765, RP11-74M13.4, DRC8, ABRAXAS1, SMIM31, GSG1, APBA3, ARL17B, RP11-266I3.1,
P2RX4, SLC36A2, RP13-198D9.4, ST3GAL2, CTCFL, ZNF345, ZNF791, FAM221A, ZNF429, ORC4, KLHL33, GSTO2, SLC24A4, ZNF611, COL28A1, SZT2, CNBD2, CYSLTR1, LRRC74B, ALG14, ZNF264, PEX26, CDH7, NPAP1, PIGP
